Organism: Homo sapiens
Source: Enrichr library GO Molecular Function 2026
Set type: genes annotated to a Gene Ontology molecular function
Resource: http://www.geneontology.org/

Genes (9):
SYNJ2 PIP4P2 SACM1L INPP4B INPP5F SYNJ1 INPP4A OCRL PIP4P1

Set: Phosphatidylinositol Phosphate 4-Phosphatase Activity (GO:0034596)
